Organism: Mus musculus
Source: miEAA, GO Annotations indirect mature

microRNAs (4):
mmu-miR-875-3p, mmu-miR-148a-3p, mmu-miR-494-3p, mmu-miR-34a-5p

microRNA set: positive regulation of amyloid-beta clearance (GO:1900223)
